Structure: dMP2 Ilp7 neuron of abdominal segment 8
Species: Drosophila melanogaster
Database: Alliance of Genome Resources curated wild-type expression
Description: Larval dMP2 neuron located in abdominal segment 8, and which expresses Ilp7.
Identifier: FBbt:00100537
Parent terms: is a larval abdominal 8 neuron; is a larval dMP2 Ilp7 neuron

Genes expressed here (2):
- odd (odd skipped): (embryonic stage 14, in situ reporter) PMID:18336071; (embryonic stage 17, immunohistochemistry) PMID:18336071; 9 more
- Ilp7 (Insulin-like peptide 7): (larval stage, immunohistochemistry) PMID:18336071; (embryonic stage 17, immunohistochemistry) PMID:18336071
